BL391 (RAD21)
Homo sapiens, Harmonizome dataset NURSA Protein Complexes

Set type: protein complex
Association: protein-protein complex associations by identification of protein in complex recovered using IP-MS
Measurement: protein complex by immuno-precipitation followed by mass spectrometry

Genes (166):
ACTB ACTC1 ACTG1 ALYREF API5 ARHGEF2 ASMTL C4A CCT2 CDC5L CHTOP CLTC COIL COPG1 CSTF1 CSTF3 CTTNBP2 DCD DDB1 DDX17 DDX39A DDX5 DDX52 DNAH14 DNM2
DSG1 DSP EEF1A1 EEF1A2 EIF4A3 ELAVL1 ENO3 EPB41L3 EXOSC6 EXOSC7 FLNA FLNB GAPDH GTF3C5 H2AC8 HNRNPA1 HNRNPD HNRNPH2 HNRNPK HNRNPM HNRNPR HNRNPU HSP90AA1 HSP90AB1 HSP90B1
HSPA1A HSPA1B HSPA1L HSPA5 HSPA6 HSPA8 HSPB1 HSPD1 JUP KCTD1 KIF18B LAMC2 LMNA MAGED2 MAPRE1 MATR3 METTL3 MS4A4E MYH7 NFAT5 NMNAT1 NOP58 NPM1 NUMA1 PABPC4
PATL1 PBRM1 PCBP1 PCBP2 PDS5A PDS5B POLR1C POLR3B PRDX1 PRPF19 PTBP1 RAD21 RAD21L1 RAPGEF3 RARS1 RAVER1 RBBP4 RBM39 RFC5 RIF1 RPGRIP1L RPL10A RPL11 RPL12 RPL13
RPL19 RPL3 RPL30 RPL7 RPL7A RPL8 RPLP0 RPS13 RPS14 RPS19 RPS25 RPS27A RPS28 RPS4X RPS4Y1 RPS7 RPS8 RRN3 RRP12 RSBN1 RUVBL1 RUVBL2 SEPTIN9 SFPQ SMARCE1
SMC1A SMC1B SMC3 SNRPD3 SNRPE SRP14 SRRT STAG1 STAG2 SYNCRIP SYT12 TARBP2 TARDBP THOC1 THOC2 THOC3 THOC5 THOC6 THOC7 TOP2A TOP2B TRIM3 TTN TUBA1B TUBA1C
TUBA3E TUBA4A TUBB TUBB3 TUBB4B TUBB6 UBA5 UBQLN1 USP13 VIM WAPL WIF1 WRN XRCC6 YWHAE YWHAZ
